Gene list: DG(20:5(5Z,8Z,11Z,14Z,17Z)/18:3(9Z,12Z,15Z)/0:0)
Species: Homo sapiens
Database: Harmonizome dataset HMDB Metabolites of Enzymes
Link: http://www.hmdb.ca/metabolites/HMDB07569
Set type: metabolite
Association: protein-metabolite associations by manual literature curation
Measurement: association by literature curation

Genes (120):
- PNLIP (pancreatic lipase)
- CDC42BPB (CDC42 binding protein kinase beta)
- DEF8 (differentially expressed in FDCP 8 homolog)
- PLCE1 (phospholipase C epsilon 1)
- MYO9A (myosin IXA)
- ARHGEF2 (Rho/Rac guanine nucleotide exchange factor 2)
- STAC2 (SH3 and cysteine rich domain 2)
- SGMS1 (sphingomyelin synthase 1)
- TNS2 (tensin 2)
- CDC42BPA (CDC42 binding protein kinase alpha)
- PGS1 (phosphatidylglycerophosphate synthase 1)
- PRKCH (protein kinase C eta)
- STAC3 (SH3 and cysteine rich domain 3)
- PLCB2 (phospholipase C beta 2)
- PLEKHM1 (pleckstrin homology and RUN domain containing M1)
- BRAF (B-Raf proto-oncogene, serine/threonine kinase)
- PLPP2 (phospholipid phosphatase 2)
- UNC13C (unc-13 homolog C)
- ARAF (A-Raf proto-oncogene, serine/threonine kinase)
- RASGRP1 (RAS guanyl releasing protein 1)
- DGKI (diacylglycerol kinase iota)
- DGKG (diacylglycerol kinase gamma)
- PRKCQ (protein kinase C theta)
- LIPE (lipase E, hormone sensitive type)
- UNC13B (unc-13 homolog B)
- ROCK1 (Rho associated coiled-coil containing protein kinase 1)
- CHN1 (chimerin 1)
- PNLIPRP1 (pancreatic lipase related protein 1)
- PLCB4 (phospholipase C beta 4)
- PLCD4 (phospholipase C delta 4)
- MYO9B (myosin IXB)
- PLPP1 (phospholipid phosphatase 1)
- PLEKHM3 (pleckstrin homology domain containing M3)
- PNLIPRP3 (pancreatic lipase related protein 3)
- DGKD (diacylglycerol kinase delta)
- LIPF (lipase F, gastric type)
- RASSF1 (Ras association domain family member 1)
- DGAT1 (diacylglycerol O-acyltransferase 1)
- PLCB1 (phospholipase C beta 1)
- DGAT2 (diacylglycerol O-acyltransferase 2)
- PLCD1 (phospholipase C delta 1)
- SNTG1 (syntrophin gamma 1)
- VAV2 (vav guanine nucleotide exchange factor 2)
- RASGRP3 (RAS guanyl releasing protein 3)
- KSR1 (kinase suppressor of ras 1)
- CDC42BPG (CDC42 binding protein kinase gamma)
- UNC13A (unc-13 homolog A)
- CHN2 (chimerin 2)
- CHPT1 (choline phosphotransferase 1)
- LIPG (lipase G, endothelial type)
- DGKZ (diacylglycerol kinase zeta)
- ARHGAP45 (Rho GTPase activating protein 45)
- GAL3ST1 (galactose-3-O-sulfotransferase 1)
- PNPLA3 (patatin like domain 3, 1-acylglycerol-3-phosphate O-acyltransferase)
- PLCH2 (phospholipase C eta 2)
- PLPP3 (phospholipid phosphatase 3)
- LIPC (lipase C, hepatic type)
- DGKK (diacylglycerol kinase kappa)
- PRKCB (protein kinase C beta)
- KSR2 (kinase suppressor of ras 2)
- MOGAT1 (monoacylglycerol O-acyltransferase 1)
- CDS1 (CDP-diacylglycerol synthase 1)
- PNPLA2 (patatin like domain 2, triacylglycerol lipase)
- PLCG2 (phospholipase C gamma 2)
- VAV3 (vav guanine nucleotide exchange factor 3)
- DGKE (diacylglycerol kinase epsilon)
- PRKCE (protein kinase C epsilon)
- MOGAT2 (monoacylglycerol O-acyltransferase 2)
- DGKH (diacylglycerol kinase eta)
- AWAT2 (acyl-CoA wax alcohol acyltransferase 2)
- PCYT1A (phosphate cytidylyltransferase 1A, choline)
- AKAP13 (A-kinase anchoring protein 13)
- PDZD8 (PDZ domain containing 8)
- PRKCA (protein kinase C alpha)
- CIT (citron rho-interacting serine/threonine kinase)
- SGMS2 (sphingomyelin synthase 2)
- PRKD2 (protein kinase D2)
- ROCK2 (Rho associated coiled-coil containing protein kinase 2)
- PRKCG (protein kinase C gamma)
- PITPNM1 (phosphatidylinositol transfer protein membrane associated 1)
- MOGAT3 (monoacylglycerol O-acyltransferase 3)
- PRKCI (protein kinase C iota)
- CDIPT (CDP-diacylglycerol--inositol 3-phosphatidyltransferase)
- PNPLA4 (patatin like domain 4, phospholipase and triacylglycerol lipase)
- RASGRP2 (RAS guanyl releasing protein 2)
- RAPGEF2 (Rap guanine nucleotide exchange factor 2)
- DGKB (diacylglycerol kinase beta)
- LPL (lipoprotein lipase)
- RASGRP4 (RAS guanyl releasing protein 4)
- PLCB3 (phospholipase C beta 3)
- PRKCZ (protein kinase C zeta)
- CEL (carboxyl ester lipase)
- RAF1 (Raf-1 proto-oncogene, serine/threonine kinase)
- PLCZ1 (phospholipase C zeta 1)
- DGKQ (diacylglycerol kinase theta)
- RACGAP1 (Rac GTPase activating protein 1)
- PNLIPRP2 (pancreatic lipase related protein 2 (gene/pseudogene))
- PLCD3 (phospholipase C delta 3)
- GMIP (GEM interacting protein)
- DGAT2L6 (diacylglycerol O-acyltransferase 2 like 6)
- PRKCD (protein kinase C delta)
- TRPC7 (transient receptor potential cation channel subfamily C member 7)
- ARHGEF28 (Rho guanine nucleotide exchange factor 28)
- PRKD1 (protein kinase D1)
- PLEKHM1P1 (pleckstrin homology and RUN domain containing M1 pseudogene 1)
- STAC (SH3 and cysteine rich domain)
- ARHGAP29 (Rho GTPase activating protein 29)
- TRPC6 (transient receptor potential cation channel subfamily C member 6)
- PLCH1 (phospholipase C eta 1)
- DAGLA (diacylglycerol lipase alpha)
- AGK (acylglycerol kinase)
- VAV1 (vav guanine nucleotide exchange factor 1)
- DAGLB (diacylglycerol lipase beta)
- PLCG1 (phospholipase C gamma 1)
- TRPC3 (transient receptor potential cation channel subfamily C member 3)
- DGKA (diacylglycerol kinase alpha)
- AWAT1 (acyl-CoA wax alcohol acyltransferase 1)
- PRKD3 (protein kinase D3)
- RASSF5 (Ras association domain family member 5)
- CDS2 (CDP-diacylglycerol synthase 2)
